# structural constituent of nuclear lamina

Organism: Mus musculus
Source: Gene Ontology annotations
Aspect: molecular function
Evidence codes: IDA direct assay; IEA electronic annotation; ISO sequence orthology

The action of a molecule that contributes to the structural integrity of nuclear lamina.

Genes annotated directly (2):
- Lmna (lamin A): enables, IDA PMID:28241138; IDA PMID:31576060; IEA; ISO
- Lmnb1 (lamin B1): enables, IDA PMID:28241138; IEA

Identifier: GO:0160123
Parent terms: is a structural molecule activity
